abnormal bone trabecula morphology
Rattus norvegicus, Rat Genome Database, Mammalian Phenotype annotations

any structural anomaly of the network of intersecting plates and spicules in cancellous bone which form a meshwork of intercommunicating spaces filled with blood vessels and marrow; in mature bone, the trabeculae are aligned in parallel with the lines of major compressive or tensile force

Identifier: MP:0010867
Parent terms: is a abnormal trabecular bone morphology
Child terms with annotated genes: decreased bone trabecula number (1)

Genes whose perturbation gives this phenotype (1):
- Arsb (arylsulfatase B): PMID:21887218

Further genes annotated to more specific terms (1):
- Lrp5 (LDL receptor related protein 5)
